Organism: Drosophila melanogaster
Source: Gene Ontology annotations
Aspect: cellular component
Evidence codes: IDA direct assay

Genes annotated directly (2):
- Arc2 (Activity-regulated cytoskeleton associated protein 2): is active in, IDA PMID:31907439
- Arc1 (Activity-regulated cytoskeleton associated protein 1): is active in, IDA PMID:29328915; IDA PMID:31907439; IDA (part of extracellular exosome) PMID:37326306

GO term: virus-like capsid
A protein coat that surrounds nucleic acid to form a structure similar to a virus capsid. Virus-like capsids are non-infectious and are encoded by endogenous (non-viral) genes. Fly and tetrapod Arc (ancestrally-related to retrotransposon Gag) are examples of proteins that can self-assemble into capsid-like structures which encapsulate Arc mRNA and mediate the intercellular transmission of RNA.
Identifier: GO:0170047
Parent terms: is a cellular anatomical structure
